# negative regulation of branching involved in ureteric bud morphogenesis (GO:0090191)

Organism: Homo sapiens
Source: miEAA, GO Annotations indirect mature

microRNAs (4):
hsa-let-7i-5p, hsa-miR-125b-1-3p, hsa-miR-155-5p, hsa-miR-335-5p
